POGLUT1-related limb-girdle muscular dystrophy R21
Homo sapiens, Orphanet rare diseases and associated genes

A rare autosomal recessive limb-girdle muscular dystrophy characterized by adult onset of progressive muscle weakness and atrophy in the proximal upper and lower limbs, leading to scapular winging and loss of independent ambulation. Respiratory function may become impaired in the course of the disease. Fatty degeneration of internal regions of thigh muscles sparing external areas has been reported, as well as a reduction of alpha-dystroglycan in muscle biopsies.

Identifier: ORPHA:480682
Parent terms: is a Disorder of O-xylosylglycan synthesis; is a Autosomal recessive limb-girdle muscular dystrophy

Associated genes (1):
- POGLUT1 (protein O-glucosyltransferase 1): disease-causing germline mutation(s), PMID:27807076
